# positive regulation of insulin receptor signaling pathway (GO:0046628)

Organism: Mus musculus
Source: miEAA, GO Annotations indirect mature

microRNAs (81):
mmu-let-7b-5p, mmu-miR-10a-5p, mmu-miR-10b-5p, mmu-miR-1187, mmu-miR-1194, mmu-miR-1195, mmu-miR-1198-5p, mmu-miR-1199-5p, mmu-miR-122-5p, mmu-miR-125b-5p, mmu-miR-1264-3p, mmu-miR-126a-3p, mmu-miR-138-5p, mmu-miR-139-5p, mmu-miR-141-3p, mmu-miR-145a-5p, mmu-miR-146b-5p, mmu-miR-149-5p, mmu-miR-155-5p, mmu-miR-15a-5p, mmu-miR-17-5p, mmu-miR-181a-5p, mmu-miR-1906, mmu-miR-1912-3p, mmu-miR-195a-5p,
mmu-miR-199a-5p, mmu-miR-200a-3p, mmu-miR-204-5p, mmu-miR-211-5p, mmu-miR-217-5p, mmu-miR-22-3p, mmu-miR-24-3p, mmu-miR-26a-5p, mmu-miR-298-5p, mmu-miR-29b-3p, mmu-miR-3067-5p, mmu-miR-3089-5p, mmu-miR-30e-5p, mmu-miR-324-3p, mmu-miR-329-3p, mmu-miR-339-5p, mmu-miR-340-5p, mmu-miR-34a-5p, mmu-miR-34b-5p, mmu-miR-362-3p, mmu-miR-3964, mmu-miR-425-5p, mmu-miR-448-3p, mmu-miR-451a, mmu-miR-466a-5p,
mmu-miR-466d-5p, mmu-miR-466e-5p, mmu-miR-466f-3p, mmu-miR-466h-5p, mmu-miR-466i-3p, mmu-miR-466i-5p, mmu-miR-466j, mmu-miR-466k, mmu-miR-466l-5p, mmu-miR-466m-5p, mmu-miR-466n-5p, mmu-miR-466p-5p, mmu-miR-466q, mmu-miR-467f, mmu-miR-511-3p, mmu-miR-5135, mmu-miR-541-5p, mmu-miR-615-5p, mmu-miR-665-3p, mmu-miR-669f-3p, mmu-miR-669i, mmu-miR-669j, mmu-miR-669m-5p, mmu-miR-694, mmu-miR-706,
mmu-miR-709, mmu-miR-758-3p, mmu-miR-7b-5p, mmu-miR-876-5p, mmu-miR-9-5p, mmu-miR-96-3p
